Gene list: COLO668
Species: Homo sapiens
Database: Harmonizome dataset CCLE Cell Line Gene Mutation Profiles
Description: disease: carcinoma, oat cell (Cell Line Ontology, CLO_0002549)
Set type: cell line
Association: gene-cell line associations by mutation of gene in cell line
Measurement: gene mutation by hybrid capture sequencing

Genes (98):
- MAP3K4 (mitogen-activated protein kinase kinase kinase 4)
- MYLK4 (myosin light chain kinase family member 4)
- ITPR2 (inositol 1,4,5-trisphosphate receptor type 2)
- NAV3 (neuron navigator 3)
- VEGFC (vascular endothelial growth factor C)
- TLR4 (toll like receptor 4)
- DST (dystonin)
- ADAM17 (ADAM metallopeptidase domain 17)
- ITIH6 (inter-alpha-trypsin inhibitor heavy chain family member 6)
- PDE4DIP (phosphodiesterase 4D interacting protein)
- DYRK4 (dual specificity tyrosine phosphorylation regulated kinase 4)
- SMG1 (SMG1 nonsense mediated mRNA decay associated PI3K related kinase)
- PEAK1 (pseudopodium enriched atypical kinase 1)
- PCSK7 (proprotein convertase subtilisin/kexin type 7)
- RPS6KL1 (ribosomal protein S6 kinase like 1)
- FLT3 (fms related receptor tyrosine kinase 3)
- POU5F1B (POU class 5 homeobox 1B)
- PTK2 (protein tyrosine kinase 2)
- CDK6 (cyclin dependent kinase 6)
- ADAMTS20 (ADAM metallopeptidase with thrombospondin type 1 motif 20)
- ETV1 (ETS variant transcription factor 1)
- TSC2 (TSC complex subunit 2)
- MAML3 (mastermind like transcriptional coactivator 3)
- NCAM1 (neural cell adhesion molecule 1)
- EPHA3 (EPH receptor A3)
- TAF1L (TATA-box binding protein associated factor 1 like)
- CDC25A (cell division cycle 25A)
- BRIP1 (BRCA1 interacting DNA helicase 1)
- FIP1L1 (factor interacting with PAPOLA and CPSF1)
- TTN (titin)
- BCR (BCR activator of RhoGEF and GTPase)
- SACS (sacsin molecular chaperone)
- ARHGAP29 (Rho GTPase activating protein 29)
- MYLK (myosin light chain kinase)
- CEP43 (centrosomal protein 43)
- TOP2A (DNA topoisomerase II alpha)
- NR1H2 (nuclear receptor subfamily 1 group H member 2)
- TRIM33 (tripartite motif containing 33)
- PRAME (PRAME nuclear receptor transcriptional regulator)
- NOTCH2 (notch receptor 2)
- RB1 (RB transcriptional corepressor 1)
- GRIA3 (glutamate ionotropic receptor AMPA type subunit 3)
- KDM6A (lysine demethylase 6A)
- CHD9 (chromodomain helicase DNA binding protein 9)
- LRP1B (LDL receptor related protein 1B)
- CACNA1F (calcium voltage-gated channel subunit alpha1 F)
- PIKFYVE (phosphoinositide kinase, FYVE-type zinc finger containing)
- AAK1 (AP2 associated kinase 1)
- MAF (MAF bZIP transcription factor)
- OBSCN (obscurin, cytoskeletal calmodulin and titin-interacting RhoGEF)
- EPHA6 (EPH receptor A6)
- PRKDC (protein kinase, DNA-activated, catalytic subunit)
- MLLT3 (MLLT3 super elongation complex subunit)
- ADGRG4 (adhesion G protein-coupled receptor G4)
- DMPK (DM1 protein kinase)
- MAP2K1 (mitogen-activated protein kinase kinase 1)
- GLI3 (GLI family zinc finger 3)
- ADAM28 (ADAM metallopeptidase domain 28)
- ADARB2 (adenosine deaminase RNA specific B2 (inactive))
- IL2RA (interleukin 2 receptor subunit alpha)
- TRIM37 (tripartite motif containing 37)
- BCL11A (BCL11 transcription factor A)
- FLI1 (Fli-1 proto-oncogene, ETS transcription factor)
- GHR (growth hormone receptor)
- INPP5D (inositol polyphosphate-5-phosphatase D)
- MTUS2 (microtubule associated scaffold protein 2)
- INPP4B (inositol polyphosphate-4-phosphatase type II B)
- AKAP12 (A-kinase anchoring protein 12)
- PRKCB (protein kinase C beta)
- NEK3 (NIMA related kinase 3)
- CLTCL1 (clathrin heavy chain like 1)
- SULF2 (sulfatase 2)
- JAG1 (jagged canonical Notch ligand 1)
- FLNC (filamin C)
- TP53 (tumor protein p53)
- PAX3 (paired box 3)
- CTBP2 (C-terminal binding protein 2)
- LRRK2 (leucine rich repeat kinase 2)
- URB2 (URB2 ribosome biogenesis homolog)
- CNTN6 (contactin 6)
- PRKD2 (protein kinase D2)
- AKT2 (AKT serine/threonine kinase 2)
- AKAP6 (A-kinase anchoring protein 6)
- BCL11B (BCL11 transcription factor B)
- KRAS (KRas proto-oncogene, GTPase)
- HOXD10 (homeobox D10)
- FANCM (FA complementation group M)
- AKAP9 (A-kinase anchoring protein 9)
- CYP27B1 (cytochrome P450 family 27 subfamily B member 1)
- LRP1 (LDL receptor related protein 1)
- NCOA3 (nuclear receptor coactivator 3)
- CARD11 (caspase recruitment domain family member 11)
- ASPH (aspartate beta-hydroxylase)
- EP300 (EP300 lysine acetyltransferase)
- TRPS1 (transcriptional repressor GATA binding 1)
- KMT2C (lysine methyltransferase 2C)
- CSMD3 (CUB and Sushi multiple domains 3)
- ILK (integrin linked kinase)
